Organism: Rattus norvegicus
Source: Rat Genome Database disease ontology annotations
Evidence codes: ISO sequence orthology

Genes annotated directly (2):
- Jak3 (Janus kinase 3): ISO from CTD PMID:24837469
- Ptpn1 (protein tyrosine phosphatase, non-receptor type 1): ISO from CTD PMID:24531327

Disease: Mediastinal Neoplasms
Tumors or cancer of the MEDIASTINUM.
Identifier: DOID:9008299
Synonyms: Mediastinal Neoplasm; Mediastinum Neoplasm; Mediastinum Neoplasms
Parent terms: is a Mediastinal Diseases; is a Thoracic Neoplasms
